# negative regulation of bicellular tight junction assembly

Organism: Homo sapiens
Source: miEAA, miRPathDB GO Biological process mature

microRNAs (6):
hsa-miR-135a-5p, hsa-miR-144-5p, hsa-miR-148a-3p, hsa-miR-200b-3p, hsa-miR-200c-3p, hsa-miR-203a-3p
